Gene set: Abnormal Tracheal Ciliated Epithelium Morphology MP:0002285
Species: Mus musculus
Database: Enrichr library MGI Mammalian Phenotype Level 4 2024
Set type: genes associated with a phenotype
Resource: http://www.informatics.jax.org/

Genes (16):
Pdcd6ip Ano1 Dnaaf2 Ccno Mcidas Ttll1 Fstl1 Enkd1 Cc2d2a Drc4 TP63 Zmynd10 Tekt2 Afap1l2 Gmnc Dsg3
